GO term: extrinsic component of membrane
Species: Schizosaccharomyces pombe
Database: Gene Ontology annotations
Description: The component of a membrane consisting of gene products and protein complexes that are loosely bound to one of its surfaces, but not integrated into the hydrophobic region.
Identifier: GO:0019898
Synonyms: extrinsic to membrane; peripheral membrane protein
Parent terms: is a cellular anatomical structure; part of membrane
Child terms with annotated genes: phosphatidylinositol 3-kinase complex (6); extrinsic component of plasma membrane (6); extrinsic component of organelle membrane (16)
Aspect: cellular component
Evidence codes: ISS sequence or structural similarity

Genes annotated directly (1):
- SPOM_SPBC1347.09 (hexaprenyldihydroxybenzoate methyltransferase): is active in, ISS

Further genes annotated to more specific terms (27):
- atg14 (protein Atg14)
- atg38 (protein Atg38)
- atg6 (beclin family protein)
- cab5 (dephospho-CoA kinase)
- cmc1 (cytochrome c oxidase assembly protein Cmc1)
- coq3 (hexaprenyldihydroxybenzoate methyltransferase Coq3)
- coq4 (ubiquinone biosynthesis protein Coq4)
- coq5 (C-methytransferase)
- coq6 (monooxygenase Coq6)
- coq7 (ubiquinone biosynthesis protein Coq7)
- coq8 (protein kinase COQ8)
- cyc2 (cytochrome c-heme-linkage protein Cyc2)
- git11 (heterotrimeric G protein gamma subunit Git11)
- git5 (G protein beta subunit Git5)
- gpa1 (G-protein alpha subunit)
- gpa2 (heterotrimeric G protein alpha-2 subunit Gpa2)
- mmb1 (mitochondrial microtubule binder Mmb1)
- pet117 (Pet117 cytochrome c oxidase assemby protein)
- pik3 (phosphatidylinositol 3-kinase Pik3)
- ppr4 (translation regulator Ppr4)
- rgs1 (G-protein-signaling regulator Rgs1)
- rhb1 (Rheb GTPase Rhb1)
- tam41 (putative protein Tam41)
- ups1 (phosphatidic acid transfer protein Ups1)
- ups2 (phosphatidic acid transfer protein Ups2)
- vps15 (serine/threonine protein kinase Vps15)
- vps38 (phophatidylinositol 3-kinase complex subunit Vps38)
